# Nr0b1

Organism: Mus musculus
Source: miEAA, TransmiR Transcription factors precursor

microRNAs (18):
- mmu-mir-101c
- mmu-mir-1231
- mmu-mir-1947
- mmu-mir-290a
- mmu-mir-290b
- mmu-mir-291a
- mmu-mir-291b
- mmu-mir-292a
- mmu-mir-292b
- mmu-mir-293
- mmu-mir-294
- mmu-mir-295
- mmu-mir-6236
- mmu-mir-6927
- mmu-mir-7003
- mmu-mir-7005
- mmu-mir-7035
- mmu-mir-7653
